Organism: Homo sapiens
Source: Enrichr library PFOCR Pathways 2023
Set type: genes read from a pathway figure of a published paper
Resource: https://pfocr.wikipathways.org/

Genes (9):
IL18, NLRC4, NLRP3, CASP1, GSDMD, IL1B, NLRP1B, AIM2, NLRP1

Gene set: PMC6294171 F2
Study: PMC6294171
